# perinuclear endoplasmic reticulum lumen

Organism: Homo sapiens
Source: Gene Ontology annotations
Aspect: cellular component
Evidence codes: IDA direct assay

The volume enclosed by the membranes of the perinuclear endoplasmic reticulum.

Genes annotated directly (1):
- CLU (clusterin): located in, IDA PMID:22689054

Identifier: GO:0099020
Parent terms: is a endoplasmic reticulum lumen; part of perinuclear endoplasmic reticulum
